Organism: Homo sapiens
Source: ChEA3 tissue library, ovary
Content: genes co-expressed with the factor in samples of this tissue

Co-expressed genes (300):
RP11-430C1.2, RP11-179A10.2, KRT8P3, MGAT4EP, AC002075.4, AC002310.10, CICP2, RP11-393I2.2, UBE2L4, RP11-646E18.3, RPS27P29, AC007064.22, RP11-252I14.1, FDPSP4, RPLP2P1, MIX23P5, RPS7P12, SFR1P1, OR4A11P, RP11-158D2.1, SETP7, CTA-326K9.1, RP11-336N8.2, RP11-419M24.1, RP11-679I18.4,
AC108059.4, RP1-308E4.1, AC093106.6, RPL12P21, TAF9BP2, RP11-262M14.2, RP11-609L23.2, SAP18P2, RPL23AP80, RP5-849H19.2, THAP9, EBAG9P1, HSPE1P27, SLAMF9, RALGPS2, TRMO, HNRNPA3P1, JRKL, RP11-534L20.4, RP11-87O11.1, CBX5P1, SERPINB13, RPS27P23, VN2R3P, DNAJC19P8,
RAD1P1, SLC19A4P, CDCA4P1, DRC7, GSTT4, RP11-341D18.5, OR4N1P, FRA10AC1, OGFOD1P1, XKR3, RP11-417N10.5, AC005086.2, RP11-397J20.1, TRBV5-6, RLIG1, RP11-123N4.4, RPL7P10, SETP1, CD8B2, SDAD1P1, RP11-674I16.2, HNRNPDLP2, RP11-255B23.1, OR5P4P, RP1-140K8.2,
OR2V1, RPL29P12, RP11-30L15.4, RP5-961K14.2, RP5-994D16.11, ZAR1L, ATOH7, KRT17P3, RP13-177J6.4, KRTAP5-4, YPEL2, PNRC2P1, MORN4, RP11-34P13.16, UCN2, RP11-6B6.3, RP4-777O23.3, ACRBP, SLC4A9, COLEC10, RP11-193H5.8, TBX5, RP11-173G21.1, SLC39A12, SUPT3H,
RP11-20I20.1, KPNA7, GPR141, TATDN2P1, NOP56P3, RNF212B, KLHDC1, RAB6C, SLC25A5P7, ICE2, RP11-12A20.4, CLNS1AP1, RBMXP4, CTD-2535L24.2, CRIPTO, HSPA8P7, RP11-432B6.3, RP11-313I2.5, CTD-2122P11.1, CTRL, RGS6, TAS2R15P, METTL25, CEP83, UNC93B6,
PMS2P5, HSFY2, PCDHB9, ZSCAN5DP, RP11-927P21.5, RP11-628J14.1, PDCL3P5, CTD-2090I13.3, RNASEH2A, MGST3, ZNF449, RBM41, C1orf74, LILRA1, LANCL2, RP11-491H9.3, LETM1P2, L1TD1, TPM3P7, SMN2, AC000095.9, SLAMF7, RP11-9L18.2, PDE8A, CTD-2318O12.1,
PPP2R3C, ZNF215, MTIF2, NPM1P22, RPS9P1, ADAM29, TAS2R31, CCDC126, RP11-9D8.1, ZNF239, RPL14P3, GRAMD4P3, ZNF257, FAM216B, CLP1, RBM45, EXOC5P1, RP11-339B9.1, EEF1A1P31, PRICKLE2, AC015688.3, DCDC2C, CTD-3138B18.4, EFCAB10, DNAJB12,
RPSAP9, EXD1, GTSF1, HSPA8P8, GUSBP1, AC087163.2, LRRC49, RP11-79D8.2, NPB, RP1-190J20.2, PMCHL1, KIN, NPM1P35, RP11-567O18.1, MPZL3, CA6, IGKV3-7, ILF2P1, USP17L19, GABRA6, EFCC1, TATDN2P3, RP11-23E10.4, GIMAP7, RPL15P18,
TRMT13, HNRNPA1P47, RP11-729L2.2, ZNF816, INPP5B, NSUN4, B3GAT2, RP11-561O4.1, FRS2, C3orf62, GRHL1, ZNF138, TLR8, HNRNPA1P52, RPSAP54, TREX2, RP11-305B6.1, RASL11A, RP11-437B10.1, MED7, RP11-760D2.7, ZC3H15, RPL6P27, ASXL3, GPALPP1,
VPS8, ST8SIA5, ZSCAN20, EEF1AKMT3, NMNAT1, MTATP8P2, CTD-2049O17.1, TAS2R20, AC009065.1, ZDHHC22, RP11-617J18.1, TAF13, RIN1, RP11-584P21.4, AADAT, HNRNPA3P12, FAM43B, LURAP1, TTC17, HSPA8P11, SSUH2, WASHC3, TERF1, OFD1P17, SNTG2,
FAIM, RP13-512J5.1, SLAMF6, ASTE1, PTGES3P3, N4BP2L2, APOOL, ARHGEF19, ZSCAN2, NEMF, MPV17, PRR16, SMAP1, MTND4P30, INO80C, C1orf35, HNRNPA1P4, RP11-97C18.1, RP11-566K19.9, AGAP7P, TMEM120A, AC002398.9, CASP8AP2, CDKL1, NEUROD1,
GAPVD1, RNF146, MTIF3, GEMIN8, CCDC82, DRC4, CHRNA5, GDF6, OR7E12P, KRT8P22, MYOCD, HEPACAM, RAB2B, PIH1D2, GIMAP5, SHQ1, STARD5, FBXO16, PLCL1, WDR20, HTATSF1, KCNJ2, BMAL1, TMEM135, RFC1

Transcription factor: ZSCAN16 (zinc finger and SCAN domain containing 16)
